Organism: Homo sapiens
Source: Harmonizome dataset CTD Gene-Disease Associations
Set type: disease
Association: gene-disease associations by manual literature curation
Measurement: association by literature curation

Genes (480):
SUGCT, MGR3, FHL5, TNF, EDNRA, PRDM16, TGFBR2, ESR1, KCNK18, HTR2A, MGR1, TRPM8, CALCA, MGR6, LRP1, MGR8, MGR5, MGR12, SLC22A2, IL6, NOS2, CAT, CASP3, FOS, VEGFA,
IL1B, NOS3, AKT1, ABCB1, CYP3A4, BDNF, IFNG, MAPK3, MAPK1, AGT, REN, HMOX1, HTR1B, VCAM1, CCL2, NOS1, CYP2C9, NFKB1, LEP, PTGS2, BAX, ICAM1, KCNH2, BCL2, MPO,
TP53, RELA, CYP1A2, PRL, SOD2, FAS, FASLG, CXCL8, POMC, JUN, GSK3B, PPARG, TGFB1, IL1A, MAPK8, CYP2D6, CYP2C19, NPPA, EDN1, HTR1D, MMP9, SLC22A1, MYC, CASP8, SOD1,
EGFR, OXT, MMP2, IL4, DRD1, CTNNB1, DRD2, NR3C1, THBS1, COL1A1, CDKN1A, BCL2L1, DUSP1, CYP1A1, STAT3, EFNA1, CYP2E1, NUPR1, CYP2C8, CASP9, IGF1R, PPARA, PARP1, PLA2G4A, INS,
ABCC1, NFKBIA, GSTP1, SLC22A9, NPPB, TH, CDH1, SLC6A4, CXCL10, EGR1, SPP1, IL2, EDNRB, CASP7, UGT2B17, MAOA, NGF, CCND1, CDKN1B, CCN2, CD36, CSF2, DDIT3, ATF4, XDH,
TFRC, TIMP2, SERPINA3, DEPP1, CYCS, HSP90AA1, HTR2C, APP, CP, NFE2L2, CYBA, HSPA1A, TAC1, CXCL1, FKBP1B, UGT2B7, SLC22A5, ADRB2, BIRC5, BID, PF4, TNFRSF1A, IGF1, NPY, NRP1,
SELE, EFNB3, FN1, IL10, PLAT, MMP14, G6PD, E2F1, ABCC3, TLR4, UGT1A1, CD74, GJA1, ACIN1, VWF, GAST, CEBPB, FABP4, CES2, ADIPOQ, RPS6KB1, SLC22A7, CALR, PRKCD, EZR,
CXCL2, CALM1, EEF1A1, HTR1A, TOB1, ALB, SLC22A3, WIPI1, PTGS1, FABP1, GADD45A, ASNS, GDPD3, CSNK2A1, CRH, PRKCA, HSF1, STAT6, CDK2, NR2F2, PDE4B, PPP1R15A, MAP2K1, BTG1, MKI67,
NR1I2, ABCB11, HSPA8, ATF2, ABCC2, EIF4EBP1, QARS, NOX4, RB1, B2M, CD151, IL5, SNCA, BAD, ACHE, SERPINI1, PPM1B, F3, GSTM1, XBP1, WNT4, GSR, CLU, FGF2, TSC22D1,
CTSB, SLC2A3, HMGCS1, PRLR, PPP3CA, SLC16A1, MCL1, ID2, SREBF1, SERTAD4, CYP1B1, SLC22A6, CD44, PPARGC1A, MANBA, ALDH1A1, FCGR2B, UCP2, ODC1, ADORA1, HDC, AKR1C3, NR0B2, MAP4K4, FOSL1,
PDGFA, HPN, TIMP1, FASN, ALDH2, TNFSF10, STAT5B, LHB, DCAF8, CAPN2, ATP2A2, GLUL, KLK8, TIMP3, MAOB, PENK, STMN1, GOT2, MAP3K13, SOCS2, GSTT2, RAB31, TPD52L1, PTK2, INHBE,
SAT1, ADRB1, GSTO1, MTOR, ERN1, CSF1, BACH1, APOB, CX3CL1, LTF, SCNN1A, HSPA5, NR3C2, ELF3, GH1, SLC6A3, TXN, ACSL5, CFLAR, CYP3A5, MYH7, ANGPTL4, IRS1, FAM20C, SATB1,
GUCY1B1, NINJ1, CCND3, CDC37, CXCL5, BAG1, UGT1A3, ATP1A1, TGFB3, TRIM28, SMTN, GTF2I, CFTR, BAK1, ASAH1, CKB, SULT1A1, NEFH, PIK3C2A, BHLHE40, HMGB2, SLC6A6, CREB1, APOE, FOXO1,
GCLC, NFATC4, SYT1, SERPINE1, STAT1, CCL5, MMP13, PPP1R2, ADAM19, SHFL, COX8A, MAPKAPK3, HEXA, LSS, UGT1A8, CITED2, ITPR1, MSMO1, AKR1C2, ERBB2, ADCK2, ACACB, IGFBP1, MAPT, SLK,
YWHAE, EFNA2, PPP1R7, ATM, INHBA, SLC47A1, C3, SCARB1, TAGLN, SYN2, VCL, GNAS, FOSB, MAN2B2, SYT13, CTSL, MMP3, SYP, CTSD, FOXO3, NAT2, LPL, AVP, LRRN1, STAT5A,
NRIP1, AIFM1, PDK4, POR, KIF23, TJP1, LOX, NPR1, GFRA2, TCF3, CRELD2, BMP7, GATA4, ACP5, EPDR1, EIF4B, ADCY7, GFAP, TCF4, NEDD9, UBC, F2, RHEB, PPBP, ABCC4,
SKAP2, DDR1, HBEGF, PDCD6, RND2, CEBPD, GFRA3, MYEF2, EGF, CA12, PDIA4, CCL3, ARG1, BNIP3, ASS1, FGF1, MEF2A, GSTA2, SLC7A7, CLDN7, PECAM1, HERPUD1, MAP3K1, ARC, NGFR,
ATP8B2, CCNB1, STC2, STK11, CA2, UQCRC1, CRIP2, PRKCB, GCLM, KLK9, SIRT1, TXNRD1, ADRB3, EPHX1, CSNK2A2, EIF1, BLMH, ECE2, SLC18A2, LDLR, BBC3, CDK5, ADM, APEX1, ABL1,
DUSP5, BCAR3, CYBB, ATF3, KNG1, RAC1, GDNF, SRC, LIN7B, AIF1L, SH3GL3, YWHAQ, ZCCHC24, KCNJ8, THBD, SCD, PDPK1, KCNN2, GPAT3, CELF2, SPON1, ATP1B3, PALLD, SELENOS, NAPA,
COX5A, PXN, SORL1, VDAC1, PCNA

Gene set: Migraine Disorders
Link: http://ctdbase.org/detail.go?type=disease&acc=MESH:D008881
